Organism: Homo sapiens
Source: DGIdb

Targets (6):
- CHRM4 (cholinergic receptor muscarinic 4): modulator; GuideToPharmacology
- CHRM1 (cholinergic receptor muscarinic 1): modulator; GuideToPharmacology
- GMNN (geminin DNA replication inhibitor): DTC
- CHRM3 (cholinergic receptor muscarinic 3): modulator; GuideToPharmacology
- CHRM2 (cholinergic receptor muscarinic 2): modulator; GuideToPharmacology
- AR (androgen receptor): DTC

Compound: VINBURNINE
